# poliomyelitis

Organism: Homo sapiens
Source: Harmonizome dataset GeneRIF Biological Term Annotations
Set type: biological term
Association: gene-biological term associations from literature-supported statements describing functions of genes
Measurement: association by literature curation

A viral infectious disease that results_in destruction located_in motor neurons, has_material_basis_in Human poliovirus 1, has_material_basis_in Human poliovirus 2, or has_material_basis_in Human poliovirus 3, which are transmitted_by ingestion of food or water contaminated with feces, or transmitted_by direct contact with the oral secretions. The infection has_symptom fever, has_symptom sore throat, has_symptom headache, has_symptom vomiting, has_symptom fatigue, has_symptom neck stiffness, has_symptom muscle spasms, and has_symptom acute flaccid paralysis. (Human Disease Ontology, DOID_4953)

Genes (2):
ICAM1 PVR
